Organism: Homo sapiens
Source: Rat Genome Database disease ontology annotations
Evidence codes: IAGP association of genotype and phenotype

Genes annotated directly (1):
- CDT1 (chromatin licensing and DNA replication factor 1): IAGP from ClinVar; IAGP from OMIM; IAGP from ClinVar PMID:16199547; 5 more

Disease: Meier-Gorlin syndrome 4
A Meier-Gorlin syndrome that has material basis in homozygous or compound heterozygous mutation in the CDT1 gene on chromosome 16q24.
Identifier: DOID:0080515
Synonyms: CDT1-RELATED CONDITION; MGORS4
Parent terms: is a autosomal recessive disease; is a Meier-Gorlin syndrome
